Organism: Bos taurus
Source: Gene Ontology annotations
Aspect: biological process
Evidence codes: IEA electronic annotation

Genes annotated directly (1):
- BAP1 (BRCA1 associated deubiquitinase 1): involved in, IEA

Further genes annotated to more specific terms (1):
SMIM1

GO term: nucleate erythrocyte differentiation
The process in which a myeloid precursor cell acquires specializes features of an erythrocyte with a nucleus, as found in non-mammalian vertebrates such as birds.
Identifier: GO:0043363
Synonyms: nucleate RBC differentiation; nucleate red blood cell differentiation
Parent terms: is a erythrocyte differentiation
Child terms with annotated genes: nucleate erythrocyte development (1)
